GO term: Set1C/COMPASS complex
Species: Candida albicans SC5314
Database: Gene Ontology annotations
Description: A conserved protein complex that catalyzes methylation of histone H3. In Saccharomyces the complex contains Shg1p, Sdc1p, Swd1p, Swd2p, Swd3p, Spp1p, Bre2p, and the trithorax-related Set1p; in mammals it contains the catalytic subunit (SETD1A or SETD1B), WDR5, WDR82, RBBP5, ASH2L/ASH2, CXXC1/CFP1, HCFC1 and DPY30.
Identifier: GO:0048188
Synonyms: COMPASS complex; Set1/COMPASS complex; Set1C
Parent terms: is a histone methyltransferase complex
Aspect: cellular component
Evidence codes: IBA biological aspect of ancestor

Genes annotated directly: part of, IBA (5):
ASH2 SET1 SPP1 SWD1 SWD2
